microRNA set: Blood group systems biosynthesis
Species: Homo sapiens
Database: miEAA, miRPathDB Reactome mature

microRNAs (7):
- hsa-miR-2115-5p
- hsa-miR-516b-3p
- hsa-miR-3143
- hsa-miR-3977
- hsa-miR-516a-3p
- hsa-miR-5696
- hsa-miR-7162-5p
